Organism: Homo sapiens
Source: Harmonizome dataset HMDB Metabolites of Enzymes
Set type: metabolite
Association: protein-metabolite associations by manual literature curation
Measurement: association by literature curation

Genes (108):
- AGK (acylglycerol kinase)
- AKAP13 (A-kinase anchoring protein 13)
- ARAF (A-Raf proto-oncogene, serine/threonine kinase)
- ARHGAP29 (Rho GTPase activating protein 29)
- ARHGAP45 (Rho GTPase activating protein 45)
- ARHGEF2 (Rho/Rac guanine nucleotide exchange factor 2)
- ARHGEF28 (Rho guanine nucleotide exchange factor 28)
- AWAT1 (acyl-CoA wax alcohol acyltransferase 1)
- AWAT2 (acyl-CoA wax alcohol acyltransferase 2)
- BRAF (B-Raf proto-oncogene, serine/threonine kinase)
- CDC42BPA (CDC42 binding protein kinase alpha)
- CDC42BPB (CDC42 binding protein kinase beta)
- CDC42BPG (CDC42 binding protein kinase gamma)
- CDIPT (CDP-diacylglycerol--inositol 3-phosphatidyltransferase)
- CDS1 (CDP-diacylglycerol synthase 1)
- CDS2 (CDP-diacylglycerol synthase 2)
- CEL (carboxyl ester lipase)
- CHPT1 (choline phosphotransferase 1)
- CIT (citron rho-interacting serine/threonine kinase)
- DAGLA (diacylglycerol lipase alpha)
- DAGLB (diacylglycerol lipase beta)
- DEF8 (differentially expressed in FDCP 8 homolog)
- DGAT1 (diacylglycerol O-acyltransferase 1)
- DGAT2 (diacylglycerol O-acyltransferase 2)
- DGAT2L6 (diacylglycerol O-acyltransferase 2 like 6)
- DGKA (diacylglycerol kinase alpha)
- DGKB (diacylglycerol kinase beta)
- DGKD (diacylglycerol kinase delta)
- DGKE (diacylglycerol kinase epsilon)
- DGKG (diacylglycerol kinase gamma)
- DGKH (diacylglycerol kinase eta)
- DGKI (diacylglycerol kinase iota)
- DGKK (diacylglycerol kinase kappa)
- DGKQ (diacylglycerol kinase theta)
- GAL3ST1 (galactose-3-O-sulfotransferase 1)
- GMIP (GEM interacting protein)
- KSR1 (kinase suppressor of ras 1)
- KSR2 (kinase suppressor of ras 2)
- LIPC (lipase C, hepatic type)
- LIPE (lipase E, hormone sensitive type)
- LIPF (lipase F, gastric type)
- LIPG (lipase G, endothelial type)
- LPL (lipoprotein lipase)
- MOGAT1 (monoacylglycerol O-acyltransferase 1)
- MOGAT2 (monoacylglycerol O-acyltransferase 2)
- MOGAT3 (monoacylglycerol O-acyltransferase 3)
- MYO9B (myosin IXB)
- PCYT1A (phosphate cytidylyltransferase 1A, choline)
- PGS1 (phosphatidylglycerophosphate synthase 1)
- PITPNM1 (phosphatidylinositol transfer protein membrane associated 1)
- PLCB1 (phospholipase C beta 1)
- PLCB2 (phospholipase C beta 2)
- PLCB3 (phospholipase C beta 3)
- PLCB4 (phospholipase C beta 4)
- PLCD1 (phospholipase C delta 1)
- PLCD3 (phospholipase C delta 3)
- PLCD4 (phospholipase C delta 4)
- PLCE1 (phospholipase C epsilon 1)
- PLCG1 (phospholipase C gamma 1)
- PLCG2 (phospholipase C gamma 2)
- PLCH1 (phospholipase C eta 1)
- PLCH2 (phospholipase C eta 2)
- PLCZ1 (phospholipase C zeta 1)
- PLEKHM1 (pleckstrin homology and RUN domain containing M1)
- PLEKHM3 (pleckstrin homology domain containing M3)
- PLPP1 (phospholipid phosphatase 1)
- PLPP2 (phospholipid phosphatase 2)
- PLPP3 (phospholipid phosphatase 3)
- PNLIP (pancreatic lipase)
- PNLIPRP1 (pancreatic lipase related protein 1)
- PNLIPRP2 (pancreatic lipase related protein 2 (gene/pseudogene))
- PNLIPRP3 (pancreatic lipase related protein 3)
- PNPLA2 (patatin like domain 2, triacylglycerol lipase)
- PNPLA3 (patatin like domain 3, 1-acylglycerol-3-phosphate O-acyltransferase)
- PNPLA4 (patatin like domain 4, phospholipase and triacylglycerol lipase)
- PRKCA (protein kinase C alpha)
- PRKCB (protein kinase C beta)
- PRKCD (protein kinase C delta)
- PRKCE (protein kinase C epsilon)
- PRKCG (protein kinase C gamma)
- PRKCH (protein kinase C eta)
- PRKCI (protein kinase C iota)
- PRKCQ (protein kinase C theta)
- PRKCZ (protein kinase C zeta)
- PRKD1 (protein kinase D1)
- PRKD2 (protein kinase D2)
- PRKD3 (protein kinase D3)
- RAF1 (Raf-1 proto-oncogene, serine/threonine kinase)
- RAPGEF2 (Rap guanine nucleotide exchange factor 2)
- RASGRP1 (RAS guanyl releasing protein 1)
- RASGRP2 (RAS guanyl releasing protein 2)
- RASGRP4 (RAS guanyl releasing protein 4)
- RASSF1 (Ras association domain family member 1)
- ROCK1 (Rho associated coiled-coil containing protein kinase 1)
- ROCK2 (Rho associated coiled-coil containing protein kinase 2)
- SGMS1 (sphingomyelin synthase 1)
- SGMS2 (sphingomyelin synthase 2)
- SLC27A1 (solute carrier family 27 member 1)
- STAC3 (SH3 and cysteine rich domain 3)
- TNS2 (tensin 2)
- TRPC3 (transient receptor potential cation channel subfamily C member 3)
- TRPC6 (transient receptor potential cation channel subfamily C member 6)
- TRPC7 (transient receptor potential cation channel subfamily C member 7)
- UNC13A (unc-13 homolog A)
- UNC13B (unc-13 homolog B)
- UNC13C (unc-13 homolog C)
- VAV2 (vav guanine nucleotide exchange factor 2)
- VAV3 (vav guanine nucleotide exchange factor 3)

Gene set: DG(14:0/0:0/22:5n3)
Link: http://www.hmdb.ca/metabolites/HMDB55979
